Organism: Aspergillus nidulans FGSC A4
Source: Gene Ontology annotations
Evidence codes: EXP inferred from experiment; IEA electronic annotation; ISS sequence or structural similarity

Genes annotated directly (1):
- atg8: located in, EXP PMID:23722157; IEA

Genes annotated directly: located in, IEA (7):
- ANIA_00861 (autophagy-related protein 27)
- ANIA_04281 (Rab family GTPase ypt1)
- atg11 (autophagy protein ATG11)
- atg12
- atg17
- atg18
- atg5

Genes annotated directly: located in, IEA; ISS (6):
- atg1 (serine/threonine protein kinase ATG1)
- atg16
- atg2 (protein atg2)
- atg26 (UDP-glucose:sterol glycosyltransferase)
- atg9
- snx4

GO term: GO:7770114
Identifier: GO:7770114
